atrioventricular canal defect
Homo sapiens, Harmonizome dataset HPO Gene-Disease Associations

A congenital heart septal defect characterized by an abnormal or inadequate fusion of the superior and inferior endocardial cushions with the mid portion of the atrial septum and the muscular portion of the ventricular septum, thus allowing extra blood to circulate the lungs. (Human Disease Ontology, DOID_0050651)

Link: http://compbio.charite.de/hpoweb/showterm?id=HP:0006695
Set type: phenotype
Association: gene-phenotype associations by mapping disease genes to disease phenotypes
Measurement: association by data aggregation

Genes (24):
- ACVR2B (activin A receptor type 2B)
- BRAF (B-Raf proto-oncogene, serine/threonine kinase)
- CCDC22 (CCC complex scaffolding subunit CCDC22)
- CFC1 (cryptic, EGF-CFC family member 1)
- CHL1 (cell adhesion molecule L1 like)
- CNTN4 (contactin 4)
- CRBN (cereblon)
- CRELD1 (CRELD disulfide isomerase 1)
- DHCR7 (7-dehydrocholesterol reductase)
- EVC (EvC ciliary complex subunit 1)
- EVC2 (EvC ciliary complex subunit 2)
- FLNA (filamin A)
- FOXF1 (forkhead box F1)
- GATA1 (GATA binding protein 1)
- GATA4 (GATA binding protein 4)
- GDF1 (growth differentiation factor 1)
- GJA1 (gap junction protein alpha 1)
- HYLS1 (HYLS1 centriolar and ciliogenesis associated)
- KAT6B (lysine acetyltransferase 6B)
- NR2F2 (nuclear receptor subfamily 2 group F member 2)
- PTPN11 (protein tyrosine phosphatase non-receptor type 11)
- RAF1 (Raf-1 proto-oncogene, serine/threonine kinase)
- TBX5 (T-box transcription factor 5)
- WASHC5 (WASH complex subunit 5)
